# Retroperitoneal fibrosis

Organism: Homo sapiens
Source: Human Phenotype Ontology gene annotations

Genes with this phenotype in their diseases (1):
- SLC29A3 (solute carrier family 29 member 3): H syndrome (OMIM:602782, very rare)

Identifier: HP:0005200
Parent terms: is a Abnormal peritoneum morphology
